Organism: Homo sapiens
Source: Harmonizome dataset PFOCR Pathway Figure Associations 2024
Set type: pathway
Association: protein-pathway associations extracted from figures in published literature
Measurement: association by literature curation

Genes (12):
BIK, CEBPE, EGR1, EIF4E, PML, PXN, SKI, SMAD3, SP100, TAPBP, TSC22D3, UCHL1

Gene set: PMC2729380__F6
Expression and Functional Studies of Ubiquitin C-Terminal Hydrolase L1 Regulated Genes (Pathway Figure Optical Character Recognition, )
Study: PMC2729380
Link: https://pfocr.wikipathways.org/figures/PMC2729380__F6.html
